positive regulation of astrocyte activation
Rattus norvegicus, Gene Ontology annotations

Any process that increases the frequency, rate or extent of astrocyte activation.

Identifier: GO:0061890
Parent terms: is a positive regulation of astrocyte differentiation; is a positive regulation of cell activation; is a regulation of astrocyte activation; is a positive regulation of neuroinflammatory response
Regulates: positively regulates astrocyte activation
Aspect: biological process
Evidence codes: IMP mutant phenotype; ISO sequence orthology

Genes annotated directly (3):
- Clec16a (C-type lectin domain containing 16A): involved in, IMP PMID:22002632
- Csf1r (colony stimulating factor 1 receptor): involved in, IMP PMID:33841088
- Ttbk1 (tau tubulin kinase 1): acts upstream of, ISO
